# regulation of actin filament polymerization (GO:0030833)

Organism: Danio rerio
Source: FishEnrichr library GO Biological Process 2018
Set type: genes annotated to a Gene Ontology biological process

Genes (35):
kank3, pfn2b, baiap2l1a, cdc42ep3, baiap2l2b, eps8l3a, eps8l1b, cdc42ep1b, pfn1, baiap2a, baiap2l1b, pfn2a, rac3b, eps8a, zgc:154093, zgc:158689, rhobtb2a, cdc42ep5, cdc42ep1a, rhobtb2b, kank2, si:ch211-176g13, si:dkey-263f15, baiap2b, rhobtb1,
baiap2l2a, rac3a, cdc42ep4b, kank1a, cdc42ep2, kank4, eps8l3b, cdc42ep4a, kank1b, arhgap18
